Organism: Homo sapiens
Source: Harmonizome dataset HMDB Metabolites of Enzymes
Set type: metabolite
Association: protein-metabolite associations by manual literature curation
Measurement: association by literature curation

Genes (34):
APOA1, APOA4, APOA5, APOB, APOC3, APOE, CD36, CEL, CES1, CETP, CPT1A, CPT1B, CPT2, DGAT1, DGAT2, LIPA, LIPC, LIPE, LIPF, LIPG, LPL, MGLL, MOGAT1, MOGAT2, MOGAT3,
MTTP, P4HB, PLB1, PNLIP, PNLIPRP1, PNLIPRP2, PNPLA3, PNPLA4, SLC27A1

Set: TG(18:0/o-18:0/20:2n6)
Link: http://www.hmdb.ca/metabolites/HMDB45465
